# cellular response to gamma radiation

Organism: Caenorhabditis elegans
Source: Gene Ontology annotations
Aspect: biological process
Evidence codes: IMP mutant phenotype

Any process that results in a change in state or activity of a cell (in terms of movement, secretion, enzyme production, gene expression, etc.) as a result of a gamma radiation stimulus. Gamma radiation is a form of electromagnetic radiation (EMR) or light emission of a specific frequency produced from sub-atomic particle interaction, such as electron-positron annihilation and radioactive decay. Gamma rays are generally characterized as EMR having the highest frequency and energy, and also the shortest wavelength, within the electromagnetic radiation spectrum.

Genes annotated directly (1):
- cpr-4 (Cathepsin B-like cysteine proteinase 4): involved in, IMP PMID:28723894

Identifier: GO:0071480
Parent terms: is a response to gamma radiation; is a cellular response to ionizing radiation
